# fat associated bodies increased

Organism: Caenorhabditis elegans
Source: WormBase phenotype annotations

Animals exhibit an increase in the number of fat containing organelles compared to control. In C. elegans this number can be assayed by increases in the number of BODIPY 493/503 staining.

Genes whose perturbation gives this phenotype (42):
- acox-1.1 (Acyl-coenzyme A oxidase acox-1.1): (allele) WBPaper00039810
- acs-3 (Long-chain-fatty-acid--CoA ligase): (allele) WB:WBVar00296450
- acs-4 (long-chain-fatty-acid--CoA ligase): (RNAi) WBPaper00046981
- ahcy-1 (Adenosylhomocysteinase): (RNAi) WBPaper00046981
- cey-2 (CSD domain-containing protein): (RNAi) WBPaper00046981
- cnd-1 (Neurogenic differentiation factor 1): (allele) WBPaper00035972
- cst-1 (Serine/threonine-protein kinase cst-1 37kDa subunit): (RNAi) WBPaper00027662
- cst-2 (Serine/threonine-protein kinase cst-1): (RNAi) WBPaper00027662
- ctl-1 (Catalase-2): (allele) WBPaper00041478
- ctl-2 (Peroxisomal catalase 1): (allele) WBPaper00041478
- ctl-3 (Catalase): (allele) WBPaper00041478
- daf-12 (Nuclear hormone receptor HR3;Nuclear hormone receptor family member daf-12): (allele) WBPaper00052843
- daf-2 (Insulin-like receptor subunit beta;Protein kinase domain-containing protein;receptor protein-tyrosine kinase): (allele) WBPaper00039827
- daf-22 (Non-specific lipid-transfer protein-like 2): (allele) WBPaper00035972
- dhs-28 (Ketoreductase domain-containing protein): (allele) WBPaper00035972
- ech-8 (Enoyl-CoA Hydratase): (RNAi) WBPaper00034742
- eef-2 (Elongation factor 2): (RNAi) WBPaper00046981
- F26D10.24 (ncRNA): (RNAi) WBPaper00046981
- F54C9.7 (uncharacterized protein): (RNAi) WBPaper00040287
- F54H5.11 (ncRNA): (allele) WBPaper00039810
- hsp-1 (Heat shock protein hsp-1): (RNAi) WBPaper00046981
- klf-3 (Kruppel-like factor 3): (allele) WBPaper00039810
- let-767 (Very-long-chain 3-oxooacyl-coA reductase let-767): (RNAi) WBPaper00061889
- lipl-5 (Lipase lipl-5): (allele) WBPaper00057084; (RNAi) WBPaper00057084
- ltah-1.2 (Peptidase M1 leukotriene A4 hydrolase/aminopeptidase C-terminal domain-containing protein): (RNAi) WBPaper00040287
- lys-7 (Lysozyme-like protein 7): (RNAi) WBPaper00040287
- maoc-1 (MaoC-like domain-containing protein): (allele) WBPaper00035972
- ntfc-1 (Cytosolic purine 5'-nucleotidase): (RNAi) WBPaper00061889
- paqr-2 (Adiponectin receptor protein): (allele) WBPaper00039827
- pept-1 (Peptide transporter family 1): (RNAi) WBPaper00040287
- pes-9 (Peptidase M20 dimerization domain-containing protein): (RNAi) WBPaper00040287
- pho-1 (Intestinal acid phosphatase): (RNAi) WBPaper00061889
- pmt-1 (Phosphoethanolamine N-methyltransferase 1): (RNAi) WBPaper00038215; (RNAi) WBPaper00040386
- prx-10 (Peroxisome biogenesis factor 10;Tryptophan--tRNA ligase, mitochondrial): (allele) WBPaper00035972
- rpl-19 (Large ribosomal subunit protein eL19): (RNAi) WBPaper00046981
- rps-15 (Small ribosomal subunit protein uS19): (RNAi) WBPaper00046981
- rps-9 (Small ribosomal subunit protein uS4): (RNAi) WBPaper00046981
- sams-1 (putative S-adenosylmethionine synthase 1): (allele) WBPaper00038215; (RNAi) WBPaper00038215; (RNAi) WBPaper00040386
- sft-4 (Surfeit locus protein 4 homolog): (RNAi) WBPaper00040287
- vit-6 (Vitellogenin-6): (RNAi) WBPaper00046981
- Y54G11A.22: (allele) WBPaper00041478
- Y54G11A.24: (allele) WBPaper00041478

Identifier: WBPhenotype:0001888
Parent terms: is a fat associated bodies variant
